# atr-atrip complex

Organism: Homo sapiens
Source: Harmonizome dataset COMPARTMENTS Text-mining Protein Localization Evidence Scores
Set type: cellular component
Association: protein-cellular component associations from automated text-mining of biomedical literature
Measurement: association by text-mining

A protein complex that contains the protein kinase ATR and ATR-interacting protein (ATRIP) and binds single-stranded DNA; ssDNA binding affinity is increased in the presence of replication protein A. (Gene Ontology, GO_0070310)

Genes (25):
- ATRIP (ATR interacting protein)
- TOPBP1 (DNA topoisomerase II binding protein 1)
- RAD9A (RAD9 checkpoint clamp component A)
- CHEK1 (checkpoint kinase 1)
- HUS1 (HUS1 checkpoint clamp component)
- ATM (ATM serine/threonine kinase)
- ATR (ATR checkpoint kinase)
- ATMIN (ATM interactor)
- RAD17 (RAD17 checkpoint clamp loader component)
- CLSPN (claspin)
- NEK1 (NIMA related kinase 1)
- SMG1 (SMG1 nonsense mediated mRNA decay associated PI3K related kinase)
- CRY2 (cryptochrome circadian regulator 2)
- FANCI (FA complementation group I)
- MRC1 (mannose receptor C-type 1)
- NOTO (notochord homeobox)
- ERCC5 (ERCC excision repair 5, endonuclease)
- MRE11 (MRE11 double strand break repair nuclease)
- CLOCK (clock circadian regulator)
- EXO1 (exonuclease 1)
- XPC (XPC complex subunit, DNA damage recognition and repair factor)
- FANCD2 (FA complementation group D2)
- XPA (XPA, DNA damage recognition and repair factor)
- CDC6 (cell division cycle 6)
- RAD50 (RAD50 double strand break repair protein)
